# prostatic

Organism: Homo sapiens
Source: Harmonizome dataset GeneRIF Biological Term Annotations
Set type: biological term
Association: gene-biological term associations from literature-supported statements describing functions of genes
Measurement: association by literature curation

Genes (309):
A2M, ABCA5, ACE, ACHE, ACP3, ACVR2A, ADAMTS13, ADORA2B, ADRA1A, ADRB2, AGTR1, AHR, AIM2, AKR1C2, AKT1, ALDH3A1, ALOX15, ALOX15B, AMACR, ANG, ANGPT2, ANP32CP, ANXA1, ANXA2, AR,
ATM, AURKA, AXIN1, BAX, BCHE, BCL2, BIRC5, BMP2, BRCA1, BRCA2, C3, C5, CASP8, CASR, CBS, CCL2, CCR5, CD24, CD44, CD82, CDH1, CDKN1A, CDKN1B, CFLAR, CHAF1B,
CHEK2, CHGA, CHIT1, CHRM3, CKAP4, CLDN4, CRISP3, CSF1, CSF1R, CSMD1, CST3, CTAG1B, CTH, CTNNA1, CTNND1, CTNND2, CXCL8, CYP17A1, CYP19A1, CYP1A1, CYP1A2, CYP1B1, CYP2C19, CYP3A4, DAB2,
DAB2IP, DEFB1, DLK1, DMBT1, DPP4, DPYD, EDN1, EGF, EGFR, EGR1, ELAC2, EPAS1, EPHA2, ERBB2, ERG, ESR1, ESR2, ESRRA, ESRRB, ESRRG, ETS1, ETV1, EZH2, F2R, FABP5,
FASN, FGF10, FGF17, FGF2, FGF7, FGFR4, FHIT, FLNA, FLT1, FLT4, FOLH1, FOS, FOXP3, FSCN1, FUT5, GADD45A, GDF15, GHRHR, GHSR, GLI1, GNRHR, GREB1, GRN, GSTA1, GSTM1,
GSTP1, GSTT1, HBP1, HGF, HIF1A, HK2, HLA-G, HMGB1, HOXB13, HSP90AA1, HSPA5, ID1, IGF1, IGF1R, IGFBP2, IGFBP3, IL15, IL17A, IL6, IRS1, IRS2, ITGA2, ITGB1, JUN, KDR,
KLF6, KLK11, KLK15, KLK2, KLK3, LEPR, LGALS3, LGALS3BP, MAGEA1, MAGEA3, MAGEA4, MAOA, MAP3K14, MED15, MIF, MIR106B, MIR146A, MIR25, MKI67, MLH1, MMP1, MMP2, MMP26, MMP9, MPO,
MSH2, MSMB, MT1A, MT2A, MT3, MTDH, MTR, MUC2, MYH10, NEWENTRY, NFKB1, NFKBIA, NKX3-1, NOP53, NOS2, NOS3, NOX4, NPM1, NPPA, NPSA, NR2C2, NRP1, NTRK1, NTS, NTSR1,
NUDC, OXT, OXTR, PAX2, PAX8, PCA3, PCNA, PDCD4, PDGFRA, PDGFRB, PEBP1, PGR, PIM1, PITX2, PLA2G2A, PLAU, PLAUR, PMS2, POU5F1B, PPARG, PPARGC1A, PRKCD, PROM1, PRSS1, PRSS2,
PSAP, PSCA, PTEN, PTGS2, PTH, PTK2, PTOV1, PTPN11, RAD51, RARA, RARB, RARG, RASSF1, RBM5, RIPK1, RNASEL, RPL10, RRM2B, S100A1, S100A4, S100P, SCUBE1, SDC2, SEMA3A, SERPINB5,
SERPINH1, SFRP1, SGTA, SHBG, SHH, SIM2, SLC2A1, SLC2A5, SLC45A3, SLCO1B3, SLCO2B1, SMAD6, SMARCA2, SMARCA4, SMOX, SP1, SPINK1, SQSTM1, SRD5A1, SRD5A2, SREBF1, SSTR1, SSTR2, SSTR3, SSTR4,
STAT3, STEAP1, TERT, TGFB1, TGFB2, TGFBR2, THBS1, THRB, TIMP4, TMPRSS2, TMX1, TNF, TNFAIP8, TOP2A, TP53, TP53BP1, TP63, TPT1, TREX2, TRG, TRIM29, TWIST1, TYMS, UBC, UGDH,
UGT1A1, UMPS, VAT1, VCAN, VCL, VDR, VEGFA, WFDC1, WFDC2
